Organism: Mus musculus
Source: miEAA, NPInter mature

microRNAs (13):
mmu-miR-219a-5p, mmu-miR-15b-3p, mmu-miR-503-3p, mmu-miR-195a-5p, mmu-miR-6342, mmu-miR-322-3p, mmu-miR-16-1-3p, mmu-miR-195b, mmu-miR-6353, mmu-miR-1907, mmu-miR-15a-3p, mmu-miR-497a-5p, mmu-miR-6419

microRNA set: Cacul1
